resistance to chemicals: decreased (quercetin)
Saccharomyces cerevisiae S288C, Saccharomyces Genome Database phenotype annotations

Parent terms: is a resistance to chemicals: decreased

Genes whose perturbation gives this phenotype (3):
- BIT61 (Bit61p): null, large-scale survey PMID:10407277
- IES2 (Ies2p): null, large-scale survey PMID:10407277
- RCY1 (Rcy1p): null, large-scale survey PMID:10407277
